Organism: Mus musculus
Source: Rat Genome Database disease ontology annotations
Evidence codes: IAGP association of genotype and phenotype; IEP expression pattern; IMP mutant phenotype; ISO sequence orthology

Genes annotated directly (29):
- Best3 (bestrophin 3): IAGP from MouseDO
- Acta1 (actin alpha 1, skeletal muscle): ISO PMID:28167124
- Mmp2 (matrix metallopeptidase 2): treatment, IEP PMID:33403385
- Il18r1 (interleukin 18 receptor 1): ISO from ClinVar PMID:34409081
- Slc9a4 (solute carrier family 9 (sodium/hydrogen exchanger), member 4): ISO from ClinVar PMID:34409081
- Smad2 (SMAD family member 2): ISO from ClinVar PMID:25741868
- Il1rl1 (interleukin 1 receptor-like 1): ISO from ClinVar PMID:34409081
- H19 (H19, imprinted maternally expressed transcript): ISO PMID:33403385 | treatment, IMP PMID:33403385
- Il1rl2 (interleukin 1 receptor-like 2): ISO from ClinVar PMID:34409081
- Acta2 (actin alpha 2, smooth muscle, aorta): ISO from ClinVar PMID:19409525 | ameliorates, IMP PMID:33403385
- Ephb1 (Eph receptor B1): ISO PMID:30787994
- Tgfbr2 (transforming growth factor, beta receptor II): ISO from ClinVar PMID:17576681
- Kif6 (kinesin family member 6): ISO PMID:28097184
- Slc9a2 (solute carrier family 9 (sodium/hydrogen exchanger), member 2): ISO from ClinVar PMID:34409081
- Fbn1 (fibrillin 1): IAGP from MouseDO; ISO from ClinVar PMID:10533071
- Efemp2 (epidermal growth factor-containing fibulin-like extracellular matrix protein 2): ISO PMID:23518852
- Tgfbr1 (transforming growth factor, beta receptor I): ISO from ClinVar
- Smad3 (SMAD family member 3): ISO from ClinVar PMID:20301312
- Nox1 (NADPH oxidase 1): ameliorates, IMP PMID:17502491
- Mir193b (microRNA 193b): treatment, IMP PMID:33403385
- Tagln (transgelin): treatment, IEP PMID:33403385
- Il1r1 (interleukin 1 receptor, type I): ISO from ClinVar PMID:34409081
- Mmp9 (matrix metallopeptidase 9): treatment, IEP PMID:33403385
- Mir145a (microRNA 145a): ISO PMID:28167124; ISO PMID:30787994 | severity, ISO PMID:30900421
- Mir143 (microRNA 143): ISO PMID:28167124; ISO PMID:30787994
- Il18rap (interleukin 18 receptor accessory protein): ISO from ClinVar PMID:34409081
- Mylk (myosin, light polypeptide kinase): ISO from ClinVar PMID:21055718
- Spp1 (secreted phosphoprotein 1): ISO PMID:28167124; ISO PMID:30787994
- Nono (non-POU-domain-containing, octamer binding protein): ISO PMID:24720418

Disease: aortic dissection
An aortic disease that is characterized by tearing of the intimal layer of the aorta resulting in separation of the layers of the aortic wall.
Identifier: DOID:0080685
Synonyms: acute aortic dissection; acute aortic dissections; aortic dissections
Parent terms: is a aortic disease
